Organism: Homo sapiens
Source: Harmonizome dataset GO Cellular Component Annotations 2023
Set type: cellular component
Association: gene-cellular component associations from curated gene annotations
Measurement: association by literature curation

Genes (59):
- DNAJC13 (DnaJ heat shock protein family (Hsp40) member C13)
- DNAJC5 (DnaJ heat shock protein family (Hsp40) member C5)
- HFE (homeostatic iron regulator)
- TOM1 (target of myb1 membrane trafficking protein)
- DDOST (dolichyl-diphosphooligosaccharide--protein glycosyltransferase non-catalytic subunit)
- CD63 (CD63 molecule)
- AZU1 (azurocidin 1)
- PIGR (polymeric immunoglobulin receptor)
- CDC50A (cell division cycle 50 P4-ATPase accessory subunit A)
- SYNGR1 (synaptogyrin 1)
- MANBA (mannosidase beta)
- IRAG2 (inositol 1,4,5-triphosphate receptor associated 2)
- ARL8A (ARF like GTPase 8A)
- RAB37 (RAB37, member RAS oncogene family)
- PSEN1 (presenilin 1)
- BRI3 (brain protein I3)
- ABCA13 (ATP binding cassette subfamily A member 13)
- RAP1B (RAP1B, member of RAS oncogene family)
- VAMP8 (vesicle associated membrane protein 8)
- CPNE1 (copine 1)
- CKAP4 (cytoskeleton associated protein 4)
- STOM (stomatin)
- MAGT1 (magnesium transporter 1)
- ATP11B (ATPase phospholipid transporting 11B (putative))
- PSAP (prosaposin)
- TMEM179B (transmembrane protein 179B)
- BST2 (bone marrow stromal cell antigen 2)
- RAB3D (RAB3D, member RAS oncogene family)
- LAMP1 (lysosome associated membrane protein 1)
- C3AR1 (complement C3a receptor 1)
- VAMP7 (vesicle associated membrane protein 7)
- LPCAT1 (lysophosphatidylcholine acyltransferase 1)
- CEACAM6 (CEA cell adhesion molecule 6)
- RAB44 (RAB44, member RAS oncogene family)
- SLCO4C1 (solute carrier organic anion transporter family member 4C1)
- LAMTOR1 (late endosomal/lysosomal adaptor, MAPK and MTOR activator 1)
- PRCP (prolylcarboxypeptidase)
- ATP8A1 (ATPase phospholipid transporting 8A1)
- VAMP1 (vesicle associated membrane protein 1)
- GAA (alpha glucosidase)
- B4GALT1 (beta-1,4-galactosyltransferase 1)
- VAPA (VAMP associated protein A)
- NCSTN (nicastrin)
- SURF4 (surfeit 4)
- ACP3 (acid phosphatase 3)
- ATP6V0C (ATPase H+ transporting V0 subunit c)
- CD68 (CD68 molecule)
- RAB5C (RAB5C, member RAS oncogene family)
- CEACAM8 (CEA cell adhesion molecule 8)
- FPR1 (formyl peptide receptor 1)
- LAMP2 (lysosome associated membrane protein 2)
- CMTM6 (CKLF like MARVEL transmembrane domain containing 6)
- NDUFC2 (NADH:ubiquinone oxidoreductase subunit C2)
- GLIPR1 (GLI pathogenesis related 1)
- VNN1 (vanin 1)
- SNAP29 (synaptosome associated protein 29)
- MGST1 (microsomal glutathione S-transferase 1)
- CPNE3 (copine 3)
- NFAM1 (NFAT activating protein with ITAM motif 1)

Gene list: azurophil granule membrane
The lipid bilayer surrounding an azurophil granule, a primary lysosomal granule found in neutrophil granulocytes that contains a wide range of hydrolytic enzymes and is released into the extracellular fluid. (Gene Ontology, GO_0035577)
Link: http://amigo.geneontology.org/amigo/term/GO:0035577
